negative regulation of Notch signaling pathway
Xenopus tropicalis, Gene Ontology annotations

Any process that stops, prevents, or reduces the frequency, rate or extent of the Notch signaling pathway.

Identifier: GO:0045746
Synonyms: down regulation of Notch signaling pathway; down-regulation of Notch signaling pathway; downregulation of Notch signaling pathway; negative regulation of N signaling pathway; negative regulation of N signalling pathway; negative regulation of Notch signalling pathway
Parent terms: is a regulation of Notch signaling pathway; is a negative regulation of signal transduction
Regulates: negatively regulates Notch signaling pathway
Aspect: biological process
Evidence codes: IBA biological aspect of ancestor; IEA electronic annotation

Genes annotated directly (4):
- dlk2 (delta-like 2 homolog): acts upstream of or within, IEA
- hif1an (hypoxia inducible factor 1 subunit alpha inhibitor): involved in, IBA
- rita1 (RBPJ interacting and tubulin associated 1): involved in, IBA
- tcim (transcriptional and immune response regulator): involved in, IBA
